# regulation of cristae formation

Organism: Homo sapiens
Source: Gene Ontology annotations
Aspect: biological process
Evidence codes: IDA direct assay

Any process that modulates the frequency, rate or extent of cristae formation.

Genes annotated directly (1):
- OMA1 (OMA1 zinc metallopeptidase): involved in, IDA PMID:25275009

Further genes annotated to more specific terms (3):
- ADCK1 (aarF domain containing kinase 1)
- MICU1 (mitochondrial calcium uptake 1)
- PINK1 (PTEN induced kinase 1)

Identifier: GO:1903850
Parent terms: is a regulation of mitochondrion organization
Regulates: regulates cristae formation
Child terms with annotated genes: positive regulation of cristae formation (3)
